GO term: Swi5-Sfr1 complex binding
Species: Candida parapsilosis CDC317
Database: Gene Ontology annotations
Description: Binding to a Swi5-Sfr1 complex.
Identifier: GO:1905334
Synonyms: Sae3-Mei5 complex binding
Parent terms: is a protein-containing complex binding
Aspect: molecular function
Evidence codes: IEA electronic annotation

Genes annotated directly (2):
- RAD51 (recombinase): enables, IEA
- DLH1 (recombinase): enables, IEA
